microRNA set: GO0009651 response to salt stress
Species: Rattus norvegicus
Database: miEAA, miRWalk GO mature

microRNAs (6):
rno-let-7d-5p, rno-miR-30a-5p, rno-miR-30b-5p, rno-miR-30c-5p, rno-miR-30d-5p, rno-miR-30e-5p
